PD148579
Homo sapiens, Probes & Drugs

Targets (7):
- PKM (pyruvate kinase M1/2): biochemical pActivity 4.55
- KDM4E (lysine demethylase 4E): biochemical pActivity 5.05
- NPC1 (NPC intracellular cholesterol transporter 1): biochemical pActivity 6.35
- RORC (RAR related orphan receptor C): biochemical pActivity 5.03
- RAB9A (RAB9A, member RAS oncogene family): biochemical pActivity 6.5
- PHKA2 (phosphorylase kinase regulatory subunit alpha 2): biochemical pActivity 4.9
- SMN1 (survival of motor neuron 1, telomeric): biochemical pActivity 5.5
